# GOBP_POSITIVE_REGULATION_OF_PROTEIN_MODIFICATION_PROCESS

Organism: Homo sapiens
Source: MSigDB 2026.2.Hs, GO biological process

positive regulation of protein modification process

Members (344):
ABI1, ACVR2A, ADCY8, ADCYAP1, AGAP2, AKT1, AKTIP, ALS2, AMER1, ANGPT1, ANGPT4, ARAF, ARL2BP, ARNT, ARRB1, ARRDC3, ARRDC4, ATG14, ATG7, AXIN1, BANK1, BCL10, BIRC2, BIRC3, BIRC7,
BIRC8, BMAL1, BMI1, BMP2, BMP4, BRAF, BRAT1, BRMS1, C3, CACUL1, CALCA, CARD10, CARD14, CASS4, CAV1, CCDC88A, CCNY, CD80, CDC14B, CDC20, CDK5RAP3, CDKN1A, CDKN2A, CENPS, CENPX,
CEP295, CHRNA7, CIB1, CLIP3, CNOT9, CNTF, COMMD1, COPS8, CREBL2, CRIPTO, CRY1, CSF1R, CSPG4, CTF1, CUL3, DCUN1D1, DCUN1D2, DCUN1D3, DCUN1D4, DCUN1D5, DDR2, DDRGK1, DDX3X, DERL1, DIP2A,
DIP2B, DIPK2A, DNAJA3, DNAJB2, DOK7, DYNAP, ECT2, EGF, EGFR, EGR1, ELANE, ERBB2, ERBB4, ERCC6, EREG, ETAA1, EZH2, FAM107A, FAM170A, FAM20A, FANCI, FANCM, FAXDC2, FBH1, FBXO33,
FBXO4, FBXW7, FGF1, FGF10, FGF18, FGF19, FGF2, FGF7, FGFR1, FGFR3, FLT1, FLT3, FLT4, FZR1, GABARAP, GAS6, GNL3, GPER1, GSK3A, GSK3B, HAMP, HDAC3, HDAC4, HES1, HMGA2,
HSPA5, HSPBP1, HUWE1, IFNG, IFNL1, IGF1, IL10, IL10RA, IL10RB, IL11, IL12A, IL13, IL13RA1, IL15, IL18, IL20, IL21, IL2RG, IL31RA, IL34, IL4, IL4R, IL6, INAVA, IP6K2,
IRGM, ITGB1BP1, ITLN1, JAK2, JTB, KCTD10, KDM1A, KDR, KIF14, KIT, KLHL40, LACRT, LAPTM5, LAT, LCP2, LEP, LIF, LILRA5, LIMCH1, LRRK2, LTA, LTB, LTBR, MAD2L2, MAGEA2,
MAGEA2B, MAGEC2, MALT1, MAP2K1, MAP2K2, MAP2K3, MAP3K4, MAP3K7, MAPK1, MAPK9, MARCHF7, MMD, MMD2, MMP9, MRNIP, MST1R, MT3, MTA1, MTOR, MUL1, MUSK, MYCBP2, MYDGF, NDFIP1, NDFIP2,
NEDD9, NEK10, NIBAN1, NNMT, NOD2, NOP53, NPTN, NRG1, NSMCE3, ODAM, OSM, PARP14, PARP9, PAXIP1, PDCD10, PDCD6, PDGFB, PDGFRB, PEF1, PELI2, PHF23, PIAS1, PIAS3, PIAS4, PIBF1,
PIK3C3, PIK3CA, PIK3CG, PIK3R5, PIK3R6, PILRB, PIN1, PINK1, PLAUR, PPIA, PRICKLE1, PRKAR1A, PRKAR1B, PRKAR2A, PRKAR2B, PRKN, PRLR, PROM2, PSMD10, PTK2B, PTPN22, PTPRC, PTTG1IP, RAB3GAP1, RAB3GAP2,
RAC1, RACK1, RAF1, RALBP1, RAP1A, RAPGEF2, RARRES2, RASD2, RASGRP1, RASSF1, RASSF2, RBX1, RHOA, RIPK1, RIPK2, RIPK3, RPS2, RSPO1, RWDD3, S100A12, SAE1, SASH1, SEMA4D, SENP2, SEPTIN4,
SESN2, SIRT1, SNX9, SPHK1, SPRTN, SPRY2, SPSB4, SRCIN1, STK11, STK4, STOX1, STRADA, STRADB, STUB1, SVIP, SYAP1, TAB2, TANK, TAOK3, TBC1D7, TBX1, TENM1, THPO, TLR3, TLR6,
TNFRSF10A, TNFRSF10B, TNFRSF18, TNFRSF1A, TNFRSF1B, TNFSF15, TNFSF18, TNIP1, TNK2, TOLLIP, TOM1L1, TPD52L1, TPX2, TRAF2, TRAF4, TRAF6, TRIB3, TRIM6, TSPYL5, UBA2, UBB, UBE2C, UBE2D1, UBE2K, UBE2L3,
UBE2N, UBE2S, UBE2V1, UBE2V2, UBE3A, UBQLN1, UNC119, VCP, VEGFA, VEGFB, WDFY2, WFS1, WNK3, WNT5A, XBP1, XIAP, ZC3H12A, ZFP91, ZNF268

Exact source: GO:0031401
